GO term: negative regulation of cell division
Species: Caenorhabditis elegans
Database: Gene Ontology annotations
Description: Any process that stops, prevents, or reduces the frequency, rate or extent of cell division.
Identifier: GO:0051782
Synonyms: down regulation of cell division; down-regulation of cell division; downregulation of cell division
Parent terms: is a negative regulation of cellular process; is a regulation of cell division
Regulates: negatively regulates cell division
Aspect: biological process
Evidence codes: IGI genetic interaction; IMP mutant phenotype

Genes annotated directly (6):
- apr-1 (Adenomatous polyposis coli protein;Adenomatous polyposis coli protein-related protein 1): involved in, IGI with hmp-2 (occurs in endodermal part of digestive tract; happens during embryo development) PMID:20805471; IGI with frk-1 (occurs in endodermal part of digestive tract; happens during embryo development) PMID:20805471; IMP (occurs in endodermal part of digestive tract; happens during embryo development) PMID:20805471
- cyd-1 (G1/S-specific cyclin-D): involved in, IMP PMID:16198291
- frk-1 (Fer-related kinase 1): involved in, IGI with pop-1 (occurs in endodermal part of digestive tract; happens during embryo development) PMID:20805471; IGI with wrm-1 (occurs in endodermal part of digestive tract) PMID:20805471; IGI with apr-1 (occurs in endodermal part of digestive tract; happens during embryo development) PMID:20805471; IMP (occurs in endodermal part of digestive tract; happens during embryo development) PMID:20805471
- hmp-2 (Armadillo/beta-catenin-like repeat protein;Beta-catenin-like protein hmp-2): involved in, IGI with apr-1 (occurs in endodermal part of digestive tract; happens during embryo development) PMID:20805471
- pop-1 (Protein pop-1): involved in, IGI with frk-1, unc-22 (occurs in endodermal part of digestive tract; happens during embryo development) PMID:20805471; IMP (occurs in endodermal part of digestive tract; happens during embryo development) PMID:20805471
- unc-22 (Twitchin;non-specific serine/threonine protein kinase): involved in, IGI with pop-1 (occurs in endodermal part of digestive tract; happens during embryo development) PMID:20805471
